dorsal tier of thalamus
Mus musculus (genes given as human orthologs), Harmonizome dataset Allen Brain Atlas Adult Mouse Brain Tissue Gene Expression Profiles

Set type: tissue
Association: gene-tissue associations by differential expression of gene across tissues
Measurement: gene expression by in situ hybridization

High expression (288):
TMEM131, GJC1, MYO5A, EML3, FRYL, EXTL3, PTPN4, IFNB1, RAMP3, ADARB2, KCNC2, ERO1B, SLC35E2B, MCU, LEF1, PLEKHG1, FLNB, PRKCD, IRAG1, PEAK1, MB21D2, NSMF, ABHD12B, LRTM2, SYT9,
SOCS6, LHFPL6, SH3D19, BMERB1, PPP4R4, CEND1, FHDC1, PTPN3, GRM1, SAMD5, ADGRA1, CCDC136, RORA, GPR12, GSS, ADARB1, UROS, RAB37, DDAH1, RHOU, SECISBP2L, TLN2, NTNG1, CRYBB3, TAFA4,
CLMN, ZMAT4, ZNF804A, GLRX2, IYD, SPTLC2, BOK, TTC19, ANAPC7, CRYBG1, CNTN4, ESYT2, KDM3B, GABRA4, IAH1, CACNA1C, PDP1, OSBPL5, GPC1, RGS16, MYO5C, RASL11A, AFAP1, CHRNA4, VANGL1,
AVPI1, SHISAL1, ADAMTS19, MRPS28, XYLT2, IGF1R, INPP4B, AMOTL1, GABRB2, RAB4A, TLCD4, NEK1, AGFG1, SLITRK6, GABBR2, RAB3C, GDF11, TSPAN14, HRH3, EML1, C11orf87, NIN, PPP2R5D, PDZD8, OLR1,
PRKCH, NUP37, OGG1, INPP5A, GLIPR2, LRRTM1, SHC3, RHOB, ANKRD34C, PAXX, NT5DC3, SHC1, SLC11A1, RBFOX1, FAM110B, FRAS1, GBE1, PHKA2, SCAI, CACNB2, GDPD5, ELMO1, PALM2AKAP2, CCDC134, GALNT17,
TNNT1, SLC25A37, KCNJ12, L1CAM, NRIP3, LAMP2, ARL3, OGFRL1, EHBP1, GRID2IP, EPO, CREG1, PLGRKT, F2R, PMVK, UNC5C, CACNA1G, RRP9, SYNJ2, GABRD, MRGBP, KCNQ3, GTF2IRD1, POU5F2, AKR1E2,
PPARD, ADAMTS15, MYO1B, PSMC3, HDAC9, PLCB4, TBC1D25, CHRNB2, FAR2, FAM20C, ZDHHC22, CAMK1D, SCUBE2, BOD1L1, TEKT5, CTNNBIP1, IFT57, EPHA1, DGKI, CDYL, CTNNB1, IRS2, RTTN, CTNND1, TP63,
ZFAND6, MEGF9, GGT7, REPS2, ATP11C, THEMIS, CAPN10, SIAH1, MIF4GD, ATP10A, PCP4, TCF7L2, ZBTB38, TRPM6, KRT18, KLHL11, OXSR1, GRK3, SLC29A1, PRKG2, SEPTIN10, LRRN2, REV1, RIMS3, RORB,
UNC80, SASH1, TAGAP, PRELID1, MICAL2, NDUFA10, RIT1, NCAPD3, STARD6, OPN3, NCEH1, DCLK2, GPR151, CWH43, BLOC1S1, DNAAF19, VWA3B, RSPO1, TTLL7, CD3D, RRAD, CNKSR3, PHACTR4, SNX31, ATOSB,
ATF4, MEFV, GPR4, ZAP70, PROX1, WNK2, CLVS1, TSPAN33, CACNG5, TSG101, SNUPN, SLITRK3, KHDC4, TMEM8B, TMEM163, DLGAP4, OAS2, CDKL5, B4GALT5, APBB2, SUB1, MCUB, RASGEF1B, LONP1, CENPC,
SNX29, CLVS2, YBEY, OR52B4, ABCA9, ATP2A2, ORC2, PKP2, SLC23A2, ATP5F1D, TTC5, TMEM150A, RNF220, MIEF2, MEDAG, SERGEF, ARL5C, RCSD1, FABP1, HEXIM1, ALAS1, ADGRF5, KITLG, ITM2B, ENDOU,
MARCO, STUM, CDAN1, SPTAN1, SCN2B, MED29, OXCT1, NOPCHAP1, WRAP73, DYNC1LI1, RIMS2, RCC2, KCNIP4

Low expression (151):
GRXCR2, PAX9, STKLD1, MCEMP1, BEST2, CCL1, MTHFD2, RBMX2, DET1, GMDS, LYZL4, ADAM33, PPP1R3B, PABPC4, PTPRU, SERPINI1, SSBP2, CPA1, GARIN5A, GPR85, PARM1, NEU2, MED9, TSR3, EPB41L1,
PENK, NME8, ZG16, TRIQK, COL6A1, FIGNL1, LIPH, KCNC4, GCNT2, SRGAP3, GOLGA7B, LDOC1, DNASE2, TMEM117, LOXL4, NEK2, LHX4, ITIH1, CBLC, SEMA3A, BRD8, PGGHG, MARCHF1, FSCN3, CYTIP,
CAMP, GFPT2, PLEK, PKD1L3, LAIR1, SCG3, RHCG, COX16, WASHC1, SLC26A8, FGF4, COQ4, SLC5A11, RCAN1, PGR, EGLN3, ACTL7B, SLC27A2, HCRTR2, RYR2, ASPHD2, CNR1, BBS10, EFHD1, MOB3B,
SFRP1, IHH, CRHR1, FRG1, GORASP1, ADGRL2, CCR6, STK40, POLD2, SLC19A2, MTBP, CYP39A1, PLD1, ENGASE, BMP8A, CCRL2, ABCC9, RWDD2B, RHOQ, RBL1, ITFG1, SOAT2, SRMS, MMP21, ARFIP1,
REX1BD, MRPS6, NGEF, TNNI3, ARHGAP5, TNFRSF11B, ARHGAP33, B4GALT6, AURKC, SSH2, MYOZ1, PKIG, MKRN1, ERAP1, SLC22A13, SOCS5, CRH, CDKN1A, GNPNAT1, GZMH, GLG1, OTX1, BIRC5, FREM2, MLC1,
ART5, SLA, SI, SCAMP3, SLC9B1, PRRX1, RGS1, SAMD3, MCM3AP, MEI1, OOSP2, CD200R1, ERP29, NEGR1, TGM6, RGS10, ALDH1L2, LEP, ACTR3, MAPRE1, ZNF362, KCNV2, THBD, GPR141, LYSMD3,
IGFBP6
